Curated Gene Ontology annotations of one organism
Evidence codes: EXP inferred from experiment; IDA direct assay; IEP expression pattern; IMP mutant phenotype; IPI physical interaction

protein binding (molecular function, GO:0005515)
- NS5A (Non-structural 5A protein): enables, IPI with UniProtKB:P04049 PMID:16405965; enables, IPI with UniProtKB:Q14318 PMID:16844119; enables, IPI with UniProtKB:Q14318 PMID:17024179
- O93077 (Genome polyprotein): enables, IPI with UniProtKB:P61289 (occurs in host cell nucleus; occurs in host cell cytoplasm) PMID:12970408; enables, IPI with UniProtKB:O95292 PMID:16227268

serine-type peptidase activity (molecular function, GO:0008236)
- Q91RS4 (Peptidase S29 domain-containing protein): enables, IMP PMID:8189513

self proteolysis (biological process, GO:0097264)
- Q91RS4: involved in, IDA PMID:8189513

viral genome replication (biological process, GO:0019079)
- Q9WIK7 (Genome polyprotein): involved in, IEP PMID:26085105; involved in, EXP PMID:26085105

Organism: Orthohepacivirus hominis
